Organism: Bos taurus
Source: Gene Ontology annotations
Aspect: biological process
Evidence codes: IBA biological aspect of ancestor; IDA direct assay; IEA electronic annotation; ISS sequence or structural similarity

Genes annotated directly (3):
- PTGIR (prostaglandin I2 receptor): involved in, IBA; IEA
- ANG (angiogenin, ribonuclease, RNase A family, 5): involved in, IDA PMID:10103013
- APOD (apolipoprotein D): involved in, ISS

Genes annotated directly: involved in, IEA (9):
BMPR2, CTNNBIP1, HMOX1, IFNG, IGFBP3, IGFBP5, IL12B, NDRG4, TNFAIP3

Further genes annotated to more specific terms (9):
MYOCD, IL10, CDKN1A, APLN, GPER1, A0AAF6ZA83, EFEMP2, ADIPOQ, CNN1

GO term: negative regulation of smooth muscle cell proliferation
Any process that stops, prevents or reduces the rate or extent of smooth muscle cell proliferation.
Identifier: GO:0048662
Synonyms: down regulation of smooth muscle cell proliferation; down-regulation of smooth muscle cell proliferation; downregulation of smooth muscle cell proliferation; negative regulation of SMC proliferation
Parent terms: is a negative regulation of cell population proliferation; is a regulation of smooth muscle cell proliferation
Regulates: negatively regulates smooth muscle cell proliferation
Child terms with annotated genes: negative regulation of vascular associated smooth muscle cell proliferation (9)
